Gene set: rectum adenocarcinoma
Species: Homo sapiens
Database: Harmonizome dataset DISEASES Text-mining Gene-Disease Association Evidence Scores
Description: A rectum cancer that derives_from epithelial cells of glandular origin. (Human Disease Ontology, DOID_1996)
Set type: disease
Association: gene-disease associations from automated text-mining of biomedical literature
Measurement: association by text-mining

Genes (81):
- APOLD1 (apolipoprotein L domain containing 1)
- RAB1A (RAB1A, member RAS oncogene family)
- KRT20 (keratin 20)
- ZNF135 (zinc finger protein 135)
- KRT7 (keratin 7)
- PIP (prolactin induced protein)
- ZXDC (ZXD family zinc finger C)
- CDX2 (caudal type homeobox 2)
- TP53 (tumor protein p53)
- HCRT (hypocretin neuropeptide precursor)
- CD6 (CD6 molecule)
- NXN (nucleoredoxin)
- SAMM50 (SAMM50 sorting and assembly machinery component)
- DKKL1 (dickkopf like acrosomal protein 1)
- PGBD1 (piggyBac transposable element derived 1)
- KRAS (KRas proto-oncogene, GTPase)
- ANKRD11 (ankyrin repeat domain 11)
- RIN3 (Ras and Rab interactor 3)
- EDNRA (endothelin receptor type A)
- NMUR2 (neuromedin U receptor 2)
- TYMS (thymidylate synthetase)
- CA9 (carbonic anhydrase 9)
- HAUS3 (HAUS augmin like complex subunit 3)
- TYMP (thymidine phosphorylase)
- SLC45A3 (solute carrier family 45 member 3)
- NRAS (NRAS proto-oncogene, GTPase)
- HRAS (HRas proto-oncogene, GTPase)
- CHRD (chordin)
- ANXA11 (annexin A11)
- CD2BP2 (CD2 cytoplasmic tail binding protein 2)
- EGFR (epidermal growth factor receptor)
- PDPN (podoplanin)
- RPL13A (ribosomal protein L13a)
- SHD (Src homology 2 domain containing transforming protein D)
- ADGRE5 (adhesion G protein-coupled receptor E5)
- BMP5 (bone morphogenetic protein 5)
- ACP3 (acid phosphatase 3)
- PTK2 (protein tyrosine kinase 2)
- ADH7 (alcohol dehydrogenase 7 (class IV), mu or sigma polypeptide)
- RAET1E (retinoic acid early transcript 1E)
- BMP1 (bone morphogenetic protein 1)
- SLC5A7 (solute carrier family 5 member 7)
- ALDH3A1 (aldehyde dehydrogenase 3 family member A1)
- CEACAM5 (CEA cell adhesion molecule 5)
- NBL1 (NBL1, DAN family BMP antagonist)
- SLC7A5 (solute carrier family 7 member 5)
- UPK3A (uroplakin 3A)
- ADH1A (alcohol dehydrogenase 1A (class I), alpha polypeptide)
- PTPRN2 (protein tyrosine phosphatase receptor type N2)
- SMUG1 (single-strand-selective monofunctional uracil-DNA glycosylase 1)
- RPIA (ribose 5-phosphate isomerase A)
- ADH4 (alcohol dehydrogenase 4 (class II), pi polypeptide)
- KRT14 (keratin 14)
- IL24 (interleukin 24)
- WNT10A (Wnt family member 10A)
- CCR4 (C-C motif chemokine receptor 4)
- BAX (BCL2 associated X, apoptosis regulator)
- NDUFAB1 (NADH:ubiquinone oxidoreductase subunit AB1)
- PIK3CA (phosphatidylinositol-4,5-bisphosphate 3-kinase catalytic subunit alpha)
- MUC2 (mucin 2, oligomeric mucus/gel-forming)
- HBA1 (hemoglobin subunit alpha 1)
- JPT1 (Jupiter microtubule associated homolog 1)
- WIPF2 (WAS/WASL interacting protein family member 2)
- VIL1 (villin 1)
- WEE1 (WEE1 G2 checkpoint kinase)
- HBA2 (hemoglobin subunit alpha 2)
- MSH2 (mutS homolog 2)
- REEP5 (receptor accessory protein 5)
- LGR5 (leucine rich repeat containing G protein-coupled receptor 5)
- MUC5B (mucin 5B, oligomeric mucus/gel-forming)
- LARS1 (leucyl-tRNA synthetase 1)
- BMP6 (bone morphogenetic protein 6)
- CSF3R (colony stimulating factor 3 receptor)
- PEBP1 (phosphatidylethanolamine binding protein 1)
- B4GALT5 (beta-1,4-galactosyltransferase 5)
- CD34 (CD34 molecule)
- ITGA2 (integrin subunit alpha 2)
- KLK3 (kallikrein related peptidase 3)
- PTN (pleiotrophin)
- SLC2A1 (solute carrier family 2 member 1)
- ADH1B (alcohol dehydrogenase 1B (class I), beta polypeptide)
